polysome (GO:0005844)
Danio rerio, FishEnrichr library GO Cellular Component 2018

Set type: genes annotated to a Gene Ontology cellular component

Genes (22):
- eif3ha (eukaryotic translation initiation factor 3, subunit H, a)
- eif3hb (eukaryotic translation initiation factor 3, subunit H, b)
- eif4ba (eukaryotic translation initiation factor 4Ba)
- eif4bb (eukaryotic translation initiation factor 4Bb)
- eif4h (eukaryotic translation initiation factor 4h)
- fmr1 (fragile X messenger ribonucleoprotein 1)
- fxr1 (FMR1 autosomal homolog 1)
- fxr2 (FMR1 autosomal homolog 2)
- hspa14 (heat shock protein family A (Hsp70) member 14)
- impact (impact RWD domain protein)
- lin28ab (lin-28 RNA binding posttranscriptional regulator Ab)
- msi1
- msi1a (musashi RNA binding protein 1a)
- msi2a (musashi RNA-binding protein 2a)
- msi2b (musashi RNA-binding protein 2b)
- naa35 (N-alpha-acetyltransferase 35, NatC auxiliary subunit)
- naa38 (N-alpha-acetyltransferase 38, NatC auxiliary subunit)
- rps21 (ribosomal protein S21)
- rps28 (ribosomal protein S28)
- rwdd1 (RWD domain containing 1)
- vbp1 (von Hippel-Lindau binding protein 1)
- zc3h15 (zinc finger CCCH-type containing 15)
